Organism: Homo sapiens
Source: Enrichr library PFOCR Pathways 2023
Set type: genes read from a pathway figure of a published paper
Resource: https://pfocr.wikipathways.org/

Genes (10):
RBX1 UVSSA INO80 DDB1 UFD1 RBX1-PS CUL4A RBP1 USP7 NEDD4

Gene set: PMC5283822 F3
Study: PMC5283822
